Organism: Homo sapiens
Source: Harmonizome dataset TISSUES Curated Tissue Protein Expression Evidence Scores
Set type: tissue
Association: protein-tissue associations by integrating evidence from manual literature curation
Measurement: association by literature curation

Genes (66):
NEK1, MED6, ZNF345, PFKFB3, LMNA, CA12, ZRSR2, CRYAB, TRMT10C, RBCK1, BCR, RBM5, IL13RA2, AXIN1, PTPMT1, RABEP1, CTNNA1, STX4, MAPK14, TP53BP2, KLHL12, LDHB, SUCLA2, CA9, GCC2,
IGBP1, ECI2, ZNF608, LYSMD4, GAL3ST1, BRAP, AARS1, TRIP10, RPLP2, NRG1, USH1C, ST13, MESD, CCT8, YIPF2, RLIM, SPECC1L, HSP90AA1, NDUFV3, FBXO9, YTHDF2, PLAAT3, RBPJ, SCAF11, STIP1,
LIMS1, PHF11, PPP2R5C, VHL, DNAJA2, STK11, UBE3A, ROCK1, LDHA, NEDD9, CACTIN, NIBAN1, ZC3H14, NCOA1, NUB1, EPHB2

Gene list: renal cell carcinoma cell
Carcinoma cell of the renal parenchyma usually occurring in middle age or later and composed of tubular cells in varying arrangements; symptoms depend on extent of invasion. (BRENDA Tissue and Enzyme Source Ontology, BTO_0000037)
